TAGLN
Homo sapiens, Enrichr library huMAP

Set type: proteins that physically interact with the named protein or belong to its complex
Resource: http://proteincomplexes.org/

Genes (10):
AKR1A1, ENO2, FABP3, TIAL1, TIA1, HINT1, FABP5, GPX4, AKR1B15, ENO1
